Left Ventricular Noncompaction 7
Rattus norvegicus, Rat Genome Database disease ontology annotations

Identifier: DOID:9004515
Synonyms: LVNC7
Parent terms: is a left ventricular noncompaction
Evidence codes: ISO sequence orthology

Genes annotated directly (1):
- Mib1 (MIB E3 ubiquitin protein ligase 1): ISO from OMIM; ISO from ClinVar PMID:23314057
